Organism: Homo sapiens
Source: Harmonizome dataset DisGeNET Gene-Phenotype Associations
Set type: phenotype
Association: gene-phenotype associations curated from genetic association studies
Measurement: genetic association by data aggregation from genome-wide association and other genetic association studies

Genes (73):
- IL17F (interleukin 17F)
- FLCN (folliculin)
- SDHB (succinate dehydrogenase complex iron sulfur subunit B)
- MVK (mevalonate kinase)
- IL7 (interleukin 7)
- LRP1 (LDL receptor related protein 1)
- PLEC (plectin)
- NF2 (NF2, moesin-ezrin-radixin like (MERLIN) tumor suppressor)
- NLRC4 (NLR family CARD domain containing 4)
- CYLD (CYLD lysine 63 deubiquitinase)
- ERCC4 (ERCC excision repair 4, endonuclease catalytic subunit)
- IL10 (interleukin 10)
- SDHC (succinate dehydrogenase complex subunit C)
- AQP5 (aquaporin 5)
- TSC2 (TSC complex subunit 2)
- ERAP1 (endoplasmic reticulum aminopeptidase 1)
- NOD2 (nucleotide binding oligomerization domain containing 2)
- PRTN3 (proteinase 3)
- SLC17A9 (solute carrier family 17 member 9)
- KLRC4 (killer cell lectin like receptor C4)
- CSTA (cystatin A)
- CLEC7A (C-type lectin domain containing 7A)
- STAT3 (signal transducer and activator of transcription 3)
- IL23R (interleukin 23 receptor)
- IL12A (interleukin 12A)
- CCR1 (C-C motif chemokine receptor 1)
- GGCX (gamma-glutamyl carboxylase)
- CTLA4 (cytotoxic T-lymphocyte associated protein 4)
- LPIN2 (lipin 2)
- GNAS (GNAS complex locus)
- NAGA (alpha-N-acetylgalactosaminidase)
- UBAC2 (UBA domain containing 2)
- LEMD3 (LEM domain containing 3)
- ANTXR2 (ANTXR cell adhesion molecule 2)
- CIB1 (calcium and integrin binding 1)
- GJB2 (gap junction protein beta 2)
- PIK3CA (phosphatidylinositol-4,5-bisphosphate 3-kinase catalytic subunit alpha)
- TMC8 (transmembrane channel like 8)
- MBTPS2 (membrane bound transcription factor peptidase, site 2)
- COL5A1 (collagen type V alpha 1 chain)
- IL17RC (interleukin 17 receptor C)
- PTEN (phosphatase and tensin homolog)
- BRAF (B-Raf proto-oncogene, serine/threonine kinase)
- IL17RA (interleukin 17 receptor A)
- PEPD (peptidase D)
- KLLN (killin, p53 regulated DNA replication inhibitor)
- CARD14 (caspase recruitment domain family member 14)
- EGFR (epidermal growth factor receptor)
- TRAF3IP2 (TRAF3 interacting protein 2)
- SDHD (succinate dehydrogenase complex subunit D)
- C4A (complement C4A (Chido/Rodgers blood group))
- FAS (Fas cell surface death receptor)
- PLG (plasminogen)
- TMC6 (transmembrane channel like 6)
- ELOVL4 (ELOVL fatty acid elongase 4)
- COL7A1 (collagen type VII alpha 1 chain)
- TSC1 (TSC complex subunit 1)
- SEC23B (SEC23 homolog B, COPII component)
- AKT1 (AKT serine/threonine kinase 1)
- COL5A2 (collagen type V alpha 2 chain)
- COL1A1 (collagen type I alpha 1 chain)
- NLRP3 (NLR family pyrin domain containing 3)
- GNAQ (G protein subunit alpha q)
- STAT4 (signal transducer and activator of transcription 4)
- MEFV (MEFV innate immunity regulator, pyrin)
- PTPN22 (protein tyrosine phosphatase non-receptor type 22)
- TLR4 (toll like receptor 4)
- ECM1 (extracellular matrix protein 1)
- HLA-B (major histocompatibility complex, class I, B)
- HLA-DPB1 (major histocompatibility complex, class II, DP beta 1)
- GLMN (glomulin)
- TGM5 (transglutaminase 5)
- HLA-DPA1 (major histocompatibility complex, class II, DP alpha 1)

Gene list: Skin Papule
Link: https://www.disgenet.org/browser/0/1/0/C1519353
